Organism: Caenorhabditis elegans
Source: WormBase anatomy annotations

Genes expressed here (6):
- ten-1 (EGF-like domain-containing protein;Teneurin-1;Tox-GHH domain-containing protein): WBPaper00025239
- hcp-3 (Histone H3-like centromeric protein hcp-3): uncertain, WBPaper00005281
- nhr-2 (Nuclear hormone receptor family member nhr-2): WBPaper00040986 | uncertain, WBPaper00002779
- ceh-13 (Homeobox protein ceh-13): WBPaper00002941; WBPaper00003508
- elt-6 (Transcription factor elt-6): WBPaper00004833
- egl-18 (Putative transcription factor egl-18): WBPaper00004833

Genes expressed here: WBPaper00040986 (17):
- hsp-3 (Heat shock 70 kDa protein C)
- sea-1 (T-box transcription factor 18)
- hlh-26 (Helix-loop-helix protein 26)
- pes-1 (Forkhead box protein pes-1)
- egl-27 (Egg-laying defective protein 27;GATA-type domain-containing protein)
- tbx-11 (Putative T-box protein 11)
- hnd-1 (Hand transcription factor 1)
- F38C2.7 (C3H1-type domain-containing protein)
- die-1 (C2H2-type domain-containing protein)
- sdz-28 (BTB domain-containing protein)
- skr-8 (Skp1-related protein)
- ref-1 (Regulator of fusion ref-1)
- his-72 (Histone H3.3 type 2)
- B0310.2 (C2H2-type domain-containing protein;Putative zinc finger protein B0310.2)
- lsy-27 (Zinc finger protein lsy-27)
- aptf-4 (Transcription factor aptf-4)
- hmg-11 (HMG)

Structure: ABprppp
embryonic cell
Identifier: WBbt:0006158
Parent terms: is a embryonic cell
